Organism: Schizosaccharomyces pombe
Source: PomBase single-locus phenotype annotations

Genes whose perturbation gives this phenotype (2):
- dma1 (mitotic spindle checkpoint ubiquitin ligase Dma1): dma1delta (deletion, microscopy) PMID:20826461
- mug27 (protein kinase Mug27/Slk1): mug27-K191R (amino_acid_mutation, Not assayed or wild type, microscopy) PMID:18562696

Phenotype: normal protein localization to meiotic spindle pole body during meiosis II
A cell phenotype in which the localization of a protein to the meiotic spindle pole body is normal (i.e. indistinguishable from wild type) during the second meiotic nuclear division.
Identifier: FYPO:0006055
Synonyms: normal protein localisation to meiotic spindle pole body during meiosis II; normal protein localization to meiotic SPB during meiosis II; normal protein localization to meiotic spindle pole body during second meiotic nuclear division
Parent terms: is a normal protein localization to meiotic spindle pole body
